Organism: Drosophila melanogaster
Source: Gene Ontology annotations
Aspect: biological process
Evidence codes: IBA biological aspect of ancestor; IDA direct assay; IMP mutant phenotype

Genes annotated directly (13):
- cry (cryptochrome): involved in, IMP PMID:12417651; IMP PMID:15996552; IMP PMID:18044989; IDA PMID:21135155
- Clk (Clock): involved in, IMP PMID:25121504
- robo1 (roundabout 1): involved in, IDA PMID:18215236
- 5-HT1B (5-hydroxytryptamine (serotonin) receptor 1B): involved in, IMP PMID:15996552
- Ir25a (Ionotropic receptor 25a): involved in, IMP PMID:26580016
- gl (glass): involved in, IMP PMID:12417651
- so (sine oculis): involved in, IMP PMID:12417651
- per (period): involved in, IMP PMID:16085487
- nocte: involved in, IMP PMID:16085487
- sgg (shaggy): involved in, IMP PMID:15996552
- tim (timeless): involved in, IMP PMID:25165772; IBA
- norpA (no receptor potential A): involved in, IMP PMID:16085487
- timeout (timeout): involved in, IMP PMID:20153199; IBA

Further genes annotated to more specific terms (10):
CG13088, CG7148, hid, jet, Pdf, phr6-4, Plc21C, Rh5, Rh6, Rh7

GO term: entrainment of circadian clock
The synchronization of a circadian rhythm to environmental time cues such as light.
Identifier: GO:0009649
Parent terms: is a response to external stimulus; is a regulation of circadian rhythm
Child terms with annotated genes: entrainment of circadian clock by photoperiod (14)
